Cell type: Neural precursor cell, Embryonic Kidney
Species: Mus musculus
Database: CellMarker 2.0
Papers: Single-cell landscape of nuclear configuration and gene expression during stem cell differentiation and X inactivation. Genome biology 2021 (PMID 34579774)
Tissue: Embryonic Kidney
Condition: normal

Marker genes (1):
- Map2 (microtubule-associated protein 2): experiment (PMID 34579774)
